Organism: Homo sapiens
Source: DoRothEA, low-confidence levels D and E
Confidence scale: A (highest, curated) to E (lowest, predicted from motifs or co-expression)

Confidence E, positive mode of regulation (540):
MUS81 TSLIG3C TNFRSF14 QTRT1 ZNF30 PPP1R13L PTOV1 SNAPC2 ZNF599 CIAO3 CDK18 GAS2L1 ZFTRAF1 FRS3 EXOC3L1 SIGIRR ZNF511 PPP1R35 PGLS MYG1 COPS7B DEAF1 ENKD1 CALHM2 SLC49A3
HDAC11 FDX2 MTHFSD FBXL15 ZMAT5 POLR2J PLA2G15 FAM234A TSR3 SUGP1 ZNF358 COMMD5 FAAP20 RGL2 COA8 PAK4 MMS19 AGAP3 SH2B1 CZIB SWI5 TAFAZZIN ATP5F1D UCK1 SSBP4
ZFAND2B DGCR6L NR2F6 KCTD15 DVL2 MED9 MADCAM1 PPP2R5D DGKZ CDK10 ZNF579 CNOT3 TPRN FAM89B INPP5E DALRD3 HRAS DMAC2 ZNF768 SFI1 INTS15 PYGO2 DOLPP1 SLC35E2B ZFP41
ISY1 ZFYVE19 PRXL2B ADCK5 RFX1 ZER1 HSD11B1L ZNF775 FBXL19 URGCP DEF8 ANAPC11 TMEM79 WDR13 PIDD1 CSK RPL13A RAD9A GPR137 TMCO4 TCEA2 TMEM42 MAP3K11 NDUFA11 MSANTD2
ZNF517 NELFB MCRIP1 PRPF31 THAP3 ALKBH4 HMG20B C8orf58 UBQLN1 RNF220 MARCHF9 MOV10 RAB24 DDX3X UBE2J2 RABGGTA ANKRD23 STUB1 HSF4 SPECC1L CCDC12 TRADD PPT2 PPP1R26 CACTIN
TSC2 TSC22D4 GTPBP3 ZBTB45 RNF215 LRRC45 CCM2 PHPT1 ARAP1 SSH3 ALKBH7 GPS1 NUBP2 CAPN10 CCDC106 SPATA33 PARP16 BOLA1 DOK1 DOK4 RFXANK THAP7 TRMT2A LRFN4 ZBTB46
ACBD6 ZGLP1 NAXD PCGF1 PTDSS2 ADCK2 PHETA1 TMEM39B SH3BP5L ACOT8 TAB1 ACBD4 CDC42EP1 CARS2 SGF29 CCS RITA1 REX1BD TOR2A FBXL9P MTIF3 RETREG3 ZNF74 SHANK3 FHIP2B
RANBP3 COG8 MBOAT7 METTL26 CTNS MZT2B SSNA1 CCDC22 ECI1 TMEM222 DNASE1L2 SCRN2 SLC2A4RG FBXW4 GPANK1 SEPTIN1 WDR83 SIRT4 CREB3L4 RECQL4 AP4M1 CEP131 NFKBIL1 DDX21 UBAC1
STX10 APBA3 SHFL MOSPD3 CBY1 TMEM129 R3HCC1 POLR2E HINFP ZNF414 CHMP1A PIGQ TBX2 CENPT MST1 PFKL AKR7A2 MCRIP2 REPIN1 C6orf136 GUSB SLC75A1 FDXR S100A13 TYK2
ESS2 ZNF692 BTBD6 NPRL2 CCM2L FBXW5 SLC27A5 PCGF2 TIGD5 HGH1 CAPN1 ARF5 RPUSD1 ANKS3 ZBTB48 DENND6B GPAA1 PAXX BRAT1 TEX264 ARAP3 B3GAT3 PLD3 C1orf35 CDC34
ZDHHC8 LRRC75B LIN7B LMF2 GHDC LAMTOR4 SCAMP4 ANKRD13D DYNC2I2 POLL NDUFS7 MXD4 TMEM86B TAF6 SDHAF1 MISP3 SPOUT1 TMEM203 TBKBP1 PRR14 SIPA1 SHROOM1 CBR3 TUT1 PPP1R16A
RNF187 CACFD1 RABL6 CHD1 MZT2A TARBP2 TMEM94 CTBP1 TPRA1 CCDC157 TRAPPC2L SHARPIN NSUN5 SLC66A1 AXIN1 SLC12A9 TRIM65 TECPR1 PINLYP DDAH2 HPS1 ARL2 SLC37A4 ZNF524 ING4
ZNF581 ABHD8 TJAP1 ACTR1B CC2D1A ANKRD39 GGA1 UQCC3 ZNF428 SF3A2 RPS6KA4 BORCS6 BRF1 MRPL28 NAGPA TRIM11 OXLD1 USHBP1 UBXN6 PKN1 GTPBP6 TUBG2 TMEM161A MED25 USF2
ZNF444 DCTN3 TRAPPC6A RPS19BP1 ABHD17A ZNF607 RING1 BTBD2 MAN1B1 ELOF1 ZNF341 CLN3 MTG2 TBC1D13 SPRN MBD3 INKA1 RRAS BCS1L IFFO1 LAMB2 TMEM9 SNAP47 LMF1 TLE5
ZNF688 DNAJC4 NPRL3 B4GALT1 XYLT2 FASTK SLC27A1 SAMD1 VPS28 CPTP CDIPT FAM50B STARD3 DGAT1 RBCK1 FAM174C TMEM219 LEMD2 PARP10 PKN3 SMIM29 DCAF15 MLST8 GPR108 EHMT2
VPS37D FLYWCH2 ZNF232 MRPL43 YIPF3 ZNHIT1 ZNF835 CDPF1 FUZ DHPS GSDMD KLHL17 MOB3A URM1 ENTREP3 STK11 TCF3 ASPSCR1 AP5Z1 HAUS5 TMUB1 HDAC10 WDR18 OGFOD2 CLDN15
POLRMT PPP1R37 RBM10 NTHL1 ZNF133 ZNF174 PLEKHH3 COMMD4 SIX5 FAM3A MOB2 ARRDC1 TMEM240 NOL3 USP21 IGSF8 IRF3 DVL1 ZNF213 SORBS3 LIME1 PPP2R3B SPATA20 PRICKLE4 GFER
C19orf25 BAD ZNF707 GNPTG ZNF212 RNF208 SIRT2 ZNF282 CROCC DPP7 PACS2 ZNF696 RABEP2 TEPSIN MEN1 EXD3 NELFA REXO4 GTF3C5 SEMA6C FBXL6 LLGL1 CDAN1 CCDC24 AKIP1
DNAJB2 FAM50A MCRS1 CTDSP1 LZTR1 MRPS26 MON1A TFAP4 WDR54 METTL25B PSPN ECSIT TMEM223 ZNF865 JOSD2 RHBDD3 ERCC2 SCRIB NUDT16L1 E4F1 ANKRD54 MSS51 ZDHHC1 MYPOP DNAL4
CORO1B RNASEH2C CPT1C FKBP8 DYRK1B PIN1 NME3 PPOX TRPT1 PTPN18 CXXC1 LRRC14 MEF2B NHERF2 WDR24 NOSIP IRF4 ZNF253 C11orf68 FCSK MAP2K2 BSCL2 C2orf81 ZNF691 XKR8
PIAS4 SAC3D1 TMEM134 ZNF284 TMEM205 RNPEPL1 IL17RC SIRT6 WRAP73 BABAM1 BCL7C SLC25A11 PRR12 SMUG1 MVK CCHCR1 ZNF862 ARMC7 SCNM1 BGLAP NOXA1 PLPP7 PIH1D1 NAA60 SNX21
RARG RAB40C LENG1 STK25 SLC4A2 GLI4 ARL16 AMDHD2 GATD1 RTL8A CLEC11A ZNF837 FANCG MRPL55 RFNG

Transcription factor: ZNF205 (zinc finger protein 205)
